Neuropeptide FF receptor 1 (NPFFR1)
Therapeutic Target Database, literature-reported target

Gene: NPFFR1
Synonyms: RFamide-related peptide receptor OT7T022; NPFF1; GPR147; G-protein coupled receptor 147
Function: Receptor for NPAF (A-18-F-amide) and NPFF (F-8-F-amide) neuropeptides, also known as morphine-modulating peptides. Can also be activated by a variety of naturally occurring or synthetic FMRF-amide like ligands. This receptor mediates its action by association with G proteins that activate a phosphatidylinositol-calcium second messenger system.

Drugs by highest clinical status
Investigative: 1DMe (agonist); RF9 (antagonist)
